Organism: Homo sapiens
Source: GenCC gene-disease validity submissions

Genes (1):
- CACNA1H (calcium voltage-gated channel subunit alpha1 H): strong (autosomal dominant, Labcorp Genetics (formerly Invitae)) PMID:25907736 PMID:27258646; supportive (autosomal dominant, Orphanet) PMID:25907736 PMID:27729216

Disease: hyperaldosteronism, familial, type IV
Identifier: MONDO:0014875
